NONMMUG025520
Mus musculus, miEAA, NPInter mature

microRNAs (6):
- mmu-miR-299a-5p
- mmu-miR-760-3p
- mmu-miR-219a-5p
- mmu-miR-199b-5p
- mmu-miR-199a-5p
- mmu-miR-7239-3p
